Phenotype: Cutaneous syndactyly
Species: Homo sapiens
Database: Human Phenotype Ontology gene annotations
Description: A soft tissue continuity in the A/P axis between two digits that extends distally to at least the level of the proximal interphalangeal joints, or a soft tissue continuity in the A/P axis between two digits that lies significantly distal to the flexion crease that overlies the metacarpophalangeal or metatarsophalangeal joint of the adjacent digits.
Identifier: HP:0012725
Synonyms: Cutaneous syndactyly of digits; Syndactyly, cutaneous
Parent terms: is a Syndactyly
Child terms with annotated genes: Cutaneous finger syndactyly (58); Cutaneous syndactyly of toes (51)

Genes with this phenotype in their diseases (25):
- ANKRD11 (ankyrin repeat domain 11): KBG syndrome (ORPHA:2332, frequent); KBG syndrome (OMIM:148050, 2/7)
- ATP6V1B2 (ATPase H+ transporting V1 subunit B2): DOORS syndrome (ORPHA:79500, very rare)
- BHLHA9 (basic helix-loop-helix family member a9): Camptosynpolydactyly, complex (OMIM:607539)
- BICRA (BRD4 interacting chromatin remodeling complex associated protein): Coffin-Siris syndrome 12 (OMIM:619325, 2/12)
- BLTP1 (bridge-like lipid transfer protein family member 1): Alkuraya-Kucinskas syndrome (OMIM:617822)
- CACNA1C (calcium voltage-gated channel subunit alpha1 C): Timothy syndrome (OMIM:601005, 17/17); neurodevelopmental disorder with hypotonia, language delay, and skeletal defects with or without seizures (OMIM:620029, 1/1)
- CDH1 (cadherin 1): blepharocheilodontic syndrome 1 (OMIM:119580, 2/8)
- CEP55 (centrosomal protein 55): multinucleated neurons-anhydramnios-renal dysplasia-cerebellar hypoplasia-hydranencephaly syndrome (OMIM:236500, 7/7)
- CKAP2L (cytoskeleton associated protein 2L): Filippi syndrome (OMIM:272440)
- CREBBP (CREB binding lysine acetyltransferase): Menke-Hennekam syndrome (ORPHA:592574, occasional)
- CTNND1 (catenin delta 1): blepharocheilodontic syndrome 2 (OMIM:617681, very rare)
- DDX59 (DEAD-box helicase 59): orofaciodigital syndrome V (OMIM:174300, 1/1)
- FGFR2 (fibroblast growth factor receptor 2): Apert syndrome (OMIM:101200, 1/3)
- FIG4 (FIG4 phosphoinositide 5-phosphatase): Yunis-Varon syndrome (OMIM:216340, 1/2)
- FRAS1 (Fraser extracellular matrix complex subunit 1): Fraser syndrome (ORPHA:2052, very frequent)
- FREM2 (FRAS1 related extracellular matrix 2): Fraser syndrome (ORPHA:2052, very frequent); Fraser syndrome 2 (OMIM:617666, 3/4)
- GRIP1 (glutamate receptor interacting protein 1): Fraser syndrome (ORPHA:2052, very frequent); Fraser syndrome 3 (OMIM:617667, 1/1)
- KIF7 (kinesin family member 7): Multiple epiphyseal dysplasia-macrocephaly-facial dysmorphism syndrome (ORPHA:166024, occasional)
- MEIS2 (Meis homeobox 2): cardiac malformation, cleft lip/palate, microcephaly, and digital anomalies (OMIM:600987)
- PIK3CA (phosphatidylinositol-4,5-bisphosphate 3-kinase catalytic subunit alpha): Segmental progressive overgrowth syndrome with fibroadipose hyperplasia (ORPHA:314662, occasional); CLOVES syndrome (ORPHA:140944, occasional)
- RBM10 (RNA binding motif protein 10): TARP syndrome (OMIM:311900)
- RFX7 (regulatory factor X7): intellectual developmental disorder, autosomal dominant 71, with behavioral abnormalities (OMIM:620330, 1/14)
- TBC1D24 (TBC1 domain family member 24): DOORS syndrome (ORPHA:79500, very rare)
- TMEM94 (transmembrane protein 94): intellectual developmental disorder with cardiac defects and dysmorphic facies (OMIM:618316)
- XYLT1 (xylosyltransferase 1): Desbuquois dysplasia 2 (OMIM:615777, very rare)

Further genes annotated to more specific terms (94):
- BBS2 (Bardet-Biedl syndrome 2)
- FAT4 (FAT atypical cadherin 4)
- HYAL2 (hyaluronidase 2)
- WDR19 (WD repeat domain 19)
- ANTXR1 (ANTXR cell adhesion molecule 1)
- EFNB1 (ephrin B1)
- GABRA3 (gamma-aminobutyric acid type A receptor subunit alpha3)
- FANCF (FA complementation group F)
- SMOC1 (SPARC related modular calcium binding 1)
- SLC39A8 (solute carrier family 39 member 8)
- CHUK (component of inhibitor of nuclear factor kappa B kinase complex)
- RPL10 (ribosomal protein L10)
- MYH8 (myosin heavy chain 8)
- GJA1 (gap junction protein alpha 1)
- DYRK1A (dual specificity tyrosine phosphorylation regulated kinase 1A)
- RNU5B-1 (RNA, U5B small nuclear 1)
- ORC1 (origin recognition complex subunit 1)
- KAT6A (lysine acetyltransferase 6A)
- CDH3 (cadherin 3)
- CDH11 (cadherin 11)
- DHCR7 (7-dehydrocholesterol reductase)
- PSMD12 (proteasome 26S subunit, non-ATPase 12)
- LRP4 (LDL receptor related protein 4)
- CRNKL1 (crooked neck pre-mRNA splicing factor 1)
- SALL1 (spalt like transcription factor 1)
- SVBP (small vasohibin binding protein)
- WDPCP (WD repeat containing planar cell polarity effector)
- RTTN (rotatin)
- ROR2 (ROR family WNT receptor 2)
- PAX3 (paired box 3)
- TWIST1 (twist family bHLH transcription factor 1)
- HOXD13 (homeobox D13)
- GLI3 (GLI family zinc finger 3)
- SMARCAD1 (SNF2 related chromatin remodeling ATPase with DExD box 1)
- FGF9 (fibroblast growth factor 9)
- SOST (sclerostin)
- MEGF8 (multiple EGF like domains 8)
- SHH (sonic hedgehog signaling molecule)
- CCBE1 (collagen and calcium binding EGF domains 1)
- FAAP100 (FA core complex associated protein 100)
- FEM1B (fem-1 homolog B)
- CILK1 (ciliogenesis associated kinase 1)
- BCOR (BCL6 corepressor)
- TMEM53 (transmembrane protein 53)
- GPC3 (glypican 3)
- SETBP1 (SET binding protein 1)
- ZRSR2 (zinc finger CCCH-type, RNA binding motif and serine/arginine rich 2)
- MECP2 (methyl-CpG binding protein 2)
- SLC13A1 (solute carrier family 13 member 1)
- MCTP2 (multiple C2 and transmembrane domain containing 2)
- EBF3 (EBF transcription factor 3)
- SLC6A11 (solute carrier family 6 member 11)
- CDC45 (cell division cycle 45)
- TBX5 (T-box transcription factor 5)
- NOG (noggin)
- PTDSS1 (phosphatidylserine synthase 1)
- NEDD4L (NEDD4 like E3 ubiquitin protein ligase)
- JUP (junction plakoglobin)
- NECTIN4 (nectin cell adhesion molecule 4)
- FGF16 (fibroblast growth factor 16)
- PIEZO2 (piezo type mechanosensitive ion channel component 2)
- MAP3K20 (mitogen-activated protein kinase kinase kinase 20)
- FGFR1 (fibroblast growth factor receptor 1)
- PPP2R3C (protein phosphatase 2 regulatory subunit B''gamma)
- CHSY1 (chondroitin sulfate synthase 1)
- KCTD1 (potassium channel tetramerization domain containing 1)
- TWIST2 (twist family bHLH transcription factor 2)
- NSDHL (NAD(P) dependent 3-beta-hydroxysteroid dehydrogenase NSDHL)
- DEAF1 (DEAF1 transcription factor)
- TP63 (tumor protein p63)
- MAB21L2 (mab-21 like 2)
- TOP2B (DNA topoisomerase II beta)
- TBC1D32 (TBC1 domain family member 32)
- GTF3C3 (general transcription factor IIIC subunit 3)
- SLC6A1 (solute carrier family 6 member 1)
- MAU2 (MAU2 sister chromatid cohesion factor)
- ATP9A (ATPase phospholipid transporting 9A)
- H4C9 (H4 clustered histone 9)
- MYH3 (myosin heavy chain 3)
- PRKD1 (protein kinase D1)
- DCHS1 (dachsous cadherin-related 1)
- EP300 (EP300 lysine acetyltransferase)
- NECTIN1 (nectin cell adhesion molecule 1)
- IRF6 (interferon regulatory factor 6)
- PORCN (porcupine O-acyltransferase)
- LMBR1 (limb development membrane protein 1)
- TM2D3 (TM2 domain containing 3)
- IQCE (IQ motif containing E)
- CAMTA1 (calmodulin binding transcription activator 1)
- CPLANE1 (ciliogenesis and planar polarity effector complex subunit 1)
- DSP (desmoplakin)
- SC5D (sterol-C5-desaturase)
- TRRAP (transformation/transcription domain associated protein)
- SCARF2 (scavenger receptor class F member 2)
